# retinitis pigmentosa 92

Organism: Danio rerio
Source: Alliance of Genome Resources disease annotations
Evidence codes: IEA electronic annotation

A retinitis pigmentosa characterized by relatively mild disease, with onset of night blindness and vision loss in the third to sixth decades of life that has material basis in homozygous mutation in the HKDC1 gene on chromosome 10q22.

Associated genes (1):
- hkdc1 (hexokinase domain containing 1): implicated via orthology, IEA based on HKDC1 (Hsa)

Identifier: DOID:0061107
Synonyms: RP92
Parent terms: is a autosomal recessive disease; is a retinitis pigmentosa
